Organism: Homo sapiens
Source: Harmonizome dataset HuGE Navigator Gene-Phenotype Associations
Set type: phenotype
Association: gene-phenotype associations by automated GWAS curation
Measurement: genetic association by text-mining

Genes (91):
ACAA1 KIF7 EGLN2 AGT STC2 EPHX1 PPARGC1A EDN1 BMPR2 BRCA1 VHL LEP WNT10B ANG WNT5A CAV1 IL18BP APEX1 VEGFA MDM2 ACE TP53 TRNL SPP1 SERPINE2
NRG1 ABCB1 BDNF CKM CYP2A6 AR SLC2A1 DTNBP1 ADIPOR1 BRCA2 PDGFB CP ADRB1 VEGFC ROBO4 TGFB1 OPRM1 STC1 F5 HIF1A NRP1 DISC1 CYP3A5 BDKRB2 RECK
TTN HTR2A CYBA MIF APOE GPX3 GRM3 ANGPTL4 BRAF F2 P2RY1 ATP1A2 AMPD1 HGF ADRA2A PTGS2 GNB3 TYMP PGF SERPINE1 MPO SLC2A4 ACTR5 SFTPB SSTR2
EPAS1 ACTN3 EGLN1 KDR INHBA CUL2 IRS1 NOS3 MMP1 IGFBP3 TICRR MTHFR GSTP1 TF MMP12 EPO

Gene list: Anoxia
absence or almost complete absence of oxygen from inspired gases, in blood or tissues (Mammalian Phenotype Ontology, MP_0002316)
